Organism: Candida albicans SC5314
Source: Gene Ontology annotations
Aspect: molecular function
Evidence codes: IBA biological aspect of ancestor

Genes annotated directly (3):
- CAALFM_C209620WA: enables, IBA
- CAALFM_C301140WA (uncharacterized protein): enables, IBA
- PDI1: enables, IBA

GO term: protein disulfide isomerase activity
Catalysis of the rearrangement of both intrachain and interchain disulfide bonds in proteins.
Identifier: GO:0003756
Synonyms: disulphide bond formation; protein disulfide-isomerase; protein disulphide isomerase activity; protein thiol-disulfide exchange; protein thiol-disulphide exchange
Parent terms: is a intramolecular oxidoreductase activity, transposing S-S bonds; is a catalytic activity, acting on a protein
